oligomeganephronia
Rattus norvegicus, Rat Genome Database disease ontology annotations

A renal hypoplasia characterized by bilateral reduced kidney size with a marked decrease in the total number of nephrons.

Identifier: DOID:0111142
Synonyms: Oligomeganephronic renal hypoplasia
Parent terms: is a renal hypoplasia
Evidence codes: ISS sequence or structural similarity

Genes annotated directly (1):
- Bcl2 (BCL2, apoptosis regulator): ISS from MouseDO
